Organism: Danio rerio
Source: Gene Ontology annotations
Aspect: molecular function
Evidence codes: IBA biological aspect of ancestor; ISS sequence or structural similarity

Genes annotated directly (1):
- slc25a26 (solute carrier family 25 member 26): enables, ISS; IBA

GO term: S-adenosyl-L-methionine transmembrane transporter activity
Enables the transfer of S-adenosylmethionine from one side of a membrane to the other. S-adenosylmethionine is S-(5'-adenosyl)-L-methionine, an important intermediate in one-carbon metabolism.
Identifier: GO:0000095
Synonyms: S-adenosyl methionine permease activity; S-adenosyl methionine transporter activity; S-adenosylmethionine permease activity; S-adenosylmethionine transmembrane transporter activity; SAM transmembrane transporter activity
Parent terms: is a sulfur compound transmembrane transporter activity
Child terms with annotated genes: S-adenosyl-L-methionine:S-adenosyl-L-homocysteine antiporter activity (1)
